mannosyl-glycoprotein endo-beta-N-acetylglucosaminidase activity
Canis lupus familiaris, Gene Ontology annotations

Catalysis of the endohydrolysis of the N,N'-diacetylchitobiosyl unit in high-mannose glycopeptides and glycoproteins containing the -[Man(GlcNAc)2]Asn-structure. One N-acetyl-D-glucosamine residue remains attached to the protein; the rest of the oligosaccharide is released intact.

Identifier: GO:0033925
Parent terms: is a hydrolase activity, hydrolyzing O-glycosyl compounds
Aspect: molecular function
Evidence codes: IBA biological aspect of ancestor; IEA electronic annotation

Genes annotated directly (1):
- ENGASE (endo-beta-N-acetylglucosaminidase): enables, IEA; IBA
